# ergosterol biosynthetic process

Organism: Aspergillus nidulans FGSC A4
Source: Gene Ontology annotations
Aspect: biological process
Evidence codes: IBA biological aspect of ancestor; IEA electronic annotation

The chemical reactions and pathways resulting in the formation of ergosterol, (22E)-ergosta-5,7,22-trien-3-beta-ol, a sterol found in ergot, yeast and moulds.

Genes annotated directly (2):
- cprA (NADPH--hemoprotein reductase cprA): involved in, IEA
- idi1 (isopentenyl-diphosphate delta-isomerase IDI1): involved in, IEA

Genes annotated directly: involved in, IBA (31):
ANIA_00521 ANIA_00949 ANIA_01593 ANIA_01614 ANIA_01901 ANIA_02404 ANIA_02830 ANIA_03638 ANIA_04243 ANIA_04373 ANIA_05585 ANIA_06386 ANIA_06506 ANIA_06973 ANIA_07926 ANIA_08249 ANIA_08283 ANIA_08907 ANIA_09275 ANIA_11065 ANIA_11081 erg1 erg10B erg12 erg13
erg2 erg4 erg4A erg9 hmg1 mcr1

Genes annotated directly: involved in, IBA; IEA (5):
ANIA_07575, erg24B, erg5, erg6, erg8

Identifier: GO:0006696
Synonyms: ergosterol anabolism; ergosterol biosynthesis; ergosterol formation; ergosterol synthesis
Parent terms: is a ergosterol metabolic process; is a sterol biosynthetic process; is a phytosteroid biosynthetic process; is a secondary alcohol biosynthetic process
